# dolichyldiphosphatase activity

Organism: Gallus gallus
Source: Gene Ontology annotations
Aspect: molecular function
Evidence codes: IEA electronic annotation

Catalysis of the reaction: a di-trans,poly-cis-dolichyl diphosphate + H2O = a di-trans,poly-cis-dolichyl phosphate + phosphate + H+.

Genes annotated directly (1):
- DOLPP1 (dolichyldiphosphatase 1): enables, IEA

Identifier: GO:0047874
Parent terms: is a polyprenyl diphosphate phosphatase activity
